Relations of Homo sapiens FH in MSigDB transcription factor motif sets, through Pathway Commons

FH has its expression controlled by ESR1; ESRRA; SP1.